Relations of Homo sapiens CLEC1B in MSigDB transcription factor motif sets, through Pathway Commons

CLEC1B has its expression controlled by ETS2; FOXO4; GATA1; MECOM; MEF2A; SRY; STAT5B.